Organism: Dictyostelium discoideum
Source: Gene Ontology annotations
Aspect: biological process
Evidence codes: IBA biological aspect of ancestor

Genes annotated directly (1):
- phyA (prolyl 4-hydroxylase): involved in, IBA

GO term: cellular response to hypoxia
Any process that results in a change in state or activity of a cell (in terms of movement, secretion, enzyme production, gene expression, etc.) as a result of a stimulus indicating lowered oxygen tension. Hypoxia, defined as a decline in O2 levels below normoxic levels of 20.8 - 20.95%, results in metabolic adaptation at both the cellular and organismal level.
Identifier: GO:0071456
Synonyms: cellular response to hypoxic stress; cellular response to lowered oxygen tension
Parent terms: is a response to hypoxia; is a cellular response to stress; is a cellular response to decreased oxygen levels
